Organism: Homo sapiens
Source: GeneSigDB
Tissue: Viral
Study organism: Human
Platform: affy_HG-U95A
Source paper: PMID 12970448, Table1b1

Genes (5):
CDK11A, COPE, FIBP, FLOT1, IGF2R

Signature: Viral_Radhakrishnan03_5genes
TABLE 1b. Gene and probe designations; subset of genes annotated as cell cycleregulatory proteins in databases supporting GeneSpring gene lists; Downregulated
